Organism: Homo sapiens
Source: miEAA, miRWalk GO mature

microRNAs (12):
hsa-let-7b-5p hsa-miR-124-3p hsa-miR-145-5p hsa-miR-186-5p hsa-miR-192-5p hsa-miR-27a-3p hsa-miR-324-3p hsa-miR-330-5p hsa-miR-335-5p hsa-miR-340-5p hsa-miR-590-3p hsa-miR-9-5p

microRNA set: GO0022010 central nervous system myelination
